Organism: Danio rerio
Source: FishEnrichr library GO Biological Process 2018
Set type: genes annotated to a Gene Ontology biological process

Genes (11):
- nt5c2a (5'-nucleotidase, cytosolic IIa)
- gmpr2 (guanosine monophosphate reductase 2)
- adcyap1b (adenylate cyclase activating polypeptide 1b)
- adss2l (adenylosuccinate synthase 2, like)
- adcyap1a (adenylate cyclase activating polypeptide 1a)
- ran (RAN, member RAS oncogene family)
- adss1 (adenylosuccinate synthase 1)
- gmpr (guanosine monophosphate reductase)
- nt5c2b (5'-nucleotidase, cytosolic IIb)
- adss
- opa1 (OPA1 mitochondrial dynamin like GTPase)

Gene set: purine ribonucleotide metabolic process (GO:0009150)
